Organism: Homo sapiens
Source: miEAA, GO Annotations indirect mature

microRNAs (30):
hsa-miR-548aj-5p, hsa-miR-16-5p, hsa-miR-2467-5p, hsa-miR-3609, hsa-miR-548az-5p, hsa-miR-6854-5p, hsa-miR-548ah-5p, hsa-miR-95-5p, hsa-miR-6847-3p, hsa-miR-27b-3p, hsa-miR-183-5p, hsa-miR-181c-5p, hsa-miR-548t-5p, hsa-miR-181b-5p, hsa-miR-181d-5p, hsa-miR-3120-3p, hsa-miR-181a-5p, hsa-miR-548f-5p, hsa-miR-4775, hsa-miR-93-5p, hsa-miR-6758-5p, hsa-miR-4756-3p, hsa-miR-24-3p, hsa-miR-3919, hsa-miR-4262,
hsa-miR-32-3p, hsa-miR-548x-5p, hsa-miR-548g-5p, hsa-miR-4470, hsa-miR-6856-5p

microRNA set: regulation of lysosomal membrane permeability (GO:0097213)
